GOBP_MEMBRANE_DOCKING
Mus musculus, MSigDB 2026.2.Mm, GO biological process

membrane docking

Exact source: GO:0022406

Members (21):
- Stxbp3 (syntaxin binding protein 3)
- Pex16 (peroxisomal biogenesis factor 16)
- Snx3 (sorting nexin 3)
- Ezr (ezrin)
- Icam1 (intercellular adhesion molecule 1)
- Pex26 (peroxisomal biogenesis factor 26)
- Atg14 (autophagy related 14)
- Selenon (selenoprotein N)
- Atp2a2 (ATPase, Ca++ transporting, cardiac muscle, slow twitch 2)
- Zfyve27 (zinc finger, FYVE domain containing 27)
- Calm3 (calmodulin 3)
- Chp1 (calcineurin-like EF hand protein 1)
- Rab7 (RAB7, member RAS oncogene family)
- Stx17 (syntaxin 17)
- Pdzd8 (PDZ domain containing 8)
- Rock1 (Rho-associated coiled-coil containing protein kinase 1)
- Calm2 (calmodulin 2)
- Msn (moesin)
- Snap29 (synaptosomal-associated protein 29)
- Vmp1 (vacuole membrane protein 1)
- Calm1 (calmodulin 1)
